Jensen TISSUES
Organism: Homo sapiens
Source: Enrichr
Each entry lists genes or proteins expressed in a tissue or cell type.

BCAR3, SRP72, OPA3, CRIM1, TGM4 (Lens_cortex)
CYP17A1, NR5A1, ZNF461, CYP11A1, STAR, DUXB, INSL3 (Leydig_cell_line)
LIPF, TH, MTERF1, NPW, EIF2AK3, TAC1 (Li)
CDK19, PNPLA4, PPARG, SPIN1, THRSP, MDM2 (Liposarcoma_cell)
RPS18, MAP3K2, EIF3M, TLCD3A, HEATR3, MDM2 (Liposarcoma_cell_line)
DNAJB2, GPAM, MBOAT2, PIGM, AK7, HSA-MIR-425-5P (Longissimus_lumborum)
FAM110B, CCDC71L, ACBD6, ZC3H11A, CCDC158, FSD2, SLC38A9, HSA-MIR-5187-3P (Longissimus_thoracis)
SPX, LOXL4, DSG1, DSG3, FASTKD4, LOXL3 (Lower_epidermis)
LDAH, FCGR2B, LTK, KCND3, HOOK3, ADGRL4, KCNA5 (Ltk)
AMER3, NKX2-8, AMER2, SHISA2, ATMIN, HOXB3 (Lung_bud)
GLE1, VEGFD, PMEL, LAMB2, TSC2, TSC1, MYH10 (Lymphangioleiomyomatosis_disease_specific_cell_type)
FMNL2, MT-ND6, GFI1, KMT2A, MT-ND4, MT-ND1 (M5_melanoma_cell)
ABCC5, DACH1, SLC28A1, SLC1A2, SLC1A3, SLC28A3, SLC28A2 (M5076_cell)
STARD3, CYP11A1, HSD3B1, STAR, SOX13 (MA-10_cell)
EID1, EID2, MRPL58, SNHG32, TRIM71, NOCT, AK7 (MA-104_cell)
HLA-DRB5, CLTC, MIR217, MIR326, HSA-MIR-193B-3P (MALME-3M_cell)
CIMAP3, PLXNC1, ALX4, AMBN, GDF7 (MC-3T3_cell)
HSA-MIR-580-3P, MIR661, CALML5, GOLM2, EPSTI1 (MCF-10A_cell)
PSMB6, TRIP6, ADAM23, ICAM4, IFT122, LIMD1 (MDA-MB-435_cell)
OCLN, ONECUT3, RAB14, CLDN8, CLDN3, CLDN2 (MDCK-1_cell)
SLC47A1, ABCB1, SLC22A1, SLC23A2, SLC23A1, MON1A, TOB2, CYP2C18 (MDCK-MDR1_cell)
GALNT12, FAM220A, CREBRF, VPS26B, ANKRA2, CC2D1B, ATG5 (MEF_cell)
PHF20L1, HSA-MIR-1225-3P, FKBP8, TRPC1, TPCN1, TPCN2 (MEG-01_cell)
NOM1, DBP, ATXN10, DUSP16, INS (MIN-6_cell)
NECAB3, RSPH3, MIR99AHG, RSPH6A, CUL2 (ML-2_cell)
RTKN, PLSCR1, HSA-MIR-130B-3P, TOP3A, TSC22D3, PVT1, MT3, NBEA (MM-1_cell)
TUB, CD79A, POLR3E, MAN1B1, JCHAIN (MOPC-315_cell)
NFU1, TMEM53, EIF3F, SFXN3, MIR4689 (MRC-5_cell)
SP1, PUF60, DIO2, MIR1204, ROR1 (MSTO-211H_cell)
PSMD10, CAD, HSA-MIR-151A-3P, MIR7-3HG, DLGAP5 (Mahlavu_cell)
NPS, CPAMD8, ARHGAP18, HMGCR, RMRP, GBGT1 (Mandibular_organ)
GJB3, RIPK4, RPS6KB2, GJB4, SGTA, GJB7, FAIM2, MAP3K13 (Mantle_muscle)
GATD3, P2RX3, CEP70, HSA-MIR-518C-5P, MYH13, MYO1H (Masseter)
PARM1, AKAP12, SCN7A, PIF1, GPAT2, AGTR2, ZFP90 (Mat-Ly-Lu_cell)
PARM1, NRDC, PIF1, AGTR2, AK4, AK8 (Matlu)
AAR2, PAPLN, LTN1, TCL6, C20orf144 (Mature_stage)
DRAM1, NAT9, ESCO2, CKAP2, TOX (Mccoy)
IAH1, HELT, NOTCH2NLA, LLGL1, NUDT3, PIGN, PLA2R1, FBRS (Medial_geniculate_nucleus)
VEZT, KCNIP1, ASMT, TRAPPC10, PPM1F (Medial_habenular_nucleus)
CHAT, GNRH2, NDUFAF2, BCS1L, MLF1 (Medial_longitudinal_fasciculus)
